Transcription factor: Nfe2l1 (nuclear factor, erythroid derived 2,-like 1)
Organism: Mus musculus
Source: TFLink, small- and large-scale evidence

Targets (846):
Ankrd48, Rcn3, Tceanc, Zfp146, Mrpl14, Shc1, Uspl1, Rnft1, Lix1l, Vdac1, Tmc6, Ibtk, Ube2v1, Slc25a3, Nsd3, Xpc, Pacrgl, Jak2, Il7, Psmb1, Keap1, Peak1, Kctd2, Dynlt1, Tmcc1,
Tcta, Fto, Dnajb1, Mims1, Actn4, Faf2, Obi1, Psme4, Phf10, Prune1, Bicdl1, Babam2, Zswim4, Mafg, Sp7, Nars1, Fam162a, Dpysl2, Fscn1, Zcwpw1, Tuba4a, Sgms1, Zfp771, Brk1, Echdc3,
Rbks, Mtln, Zfp598, Adck1, Taz, Tsc22d1, Dst, Rpl4, Atox1, Rpl11, Sptbn1, Capn2, Kank1, Oaf, Mocs2, Snx10, Xpa, Ppcdc, Iftap, Mmadhc, Snap47, Gria2, Diablo, Hmbox1, Ssr2,
Rnf4, Ttc28, Ssc5d, Cdc42se1, Commd1, Zfand5, Psmc3, Psma7, Rffl, Nr3c1, Eif4g2, Dysf, Rpl22, Rnmt, Eef1akmt4, Rock2, Vdac3, Ccdc17, Ddx42, Smg1, Mtmr4, Vapa, Stam, H1f8, Cog5,
Sirt6, Zranb2, Hsp90aa1, Rps19, Slc25a39, Btbd19, Zrsr2-ps1, Atxn7l3, Bcap29, Lgr6, Trex1, Flot1, Mars1, Mocos, Spata45, Rhbdd3, Tmie, Gapdh, Xpot, Alg8, Rpl24, Cnih4, Mtx1, Srpk1, Krt80,
Kdm3a, Nos1, Nuggc, Kbtbd7, Tomm20, Nrdc, Shcbp1l, Fbxo7, Stx18, Ints9, Psmd1, Gm20390, Gsta4, Fetub, Ehd1, Washc2, Nqo1, Cxcl10, Vipas39, Msh3, Smim3, Fam107b, Srsf2, Nupr1, Emilin1,
Canx, Aldoa, Clca3b, Nub1, Tmem39a, Sh3tc1, Mrpl3, Fgd3, Slc7a11, Tbc1d17, Tcea2, Surf2, Slc25a45, Zer1, Als2, Aebp2, Epo, Cdc42bpa, Ttc21b, Eif3d, Nek1, Adnp2, Cdt1, Atf7ip, Ank2,
Ice1, Rbmxl1, Mtg1, Cenpo, Mlkl, Psmb2, Trdj1, Maco1, Ppp1r10, Grin1, Sfxn5, Arl16, Anp32e, Cltc, Nav2, Fiz1, Gnb2, Atf6b, Snrnp70, Slc11a1, Marcksl1, Cuedc1, Prdx1, Bdkrb1, Dph5,
Ptpn23, Ifi204, Il1f9, Mepce, Sfi1, Fbxo47, Baz1b, Aox1, Psmb5, Rab39b, Hyal3, Cgref1, Slpi, Smyd4, Cfap410, Smurf1, Usp48, Arhgap21, Rmc1, Tbc1d2b, Herpud2, Myl6b, Kcnab1, Rplp2, Cdan1,
Smad3, Rabl2, Brap, Tardbp, Atp5po, Layn, Acbd5, H3c2, Tenm4, Mgst2, Ubxn7, Dpp8, Cd47, Xrcc4, Dzip1l, Atp2b4, Rtca, Rap2a, Rraga, Chd1, Slc25a24, Tecpr2, Nt5dc1, Leng8, Numbl,
Zfyve19, Rbbp7, Unkl, Ube2k, Cdc20, Mindy1, Gskip, Ubc, Cadm4, Slc9a8, Nap1l1, Map2k7, Cdca2, Anks3, Pmp22, Fmr1, Psmb4, Rps11, Ndufaf4, Slc22a4, Mt1, Vmp1, Fryl, Mdm2, Ubr2,
Mgst1, Tmem167, Lrrfip2, Dstn, Qsox1, Ewsr1, Gins1, Fbxo44, Arhgap32, Lin9, Lsm3, Adrm1, Cox17, Pgs1, Smarcad1, Adamts12, Rusc2, Sco1, Cct3, Gadd45g, Gtf2a1, Mfsd11, Gck, Rps25, Cwf19l2,
Gclm, Tnpo1, Smim7, Entpd5, Hspa4, Cox4i1, Abcb6, Tor1aip1, Huwe1, Sqor, Dock9, Csgalnact2, Galk2, Nol3, Wasl, Pnp, Psmd13, Wipf2, Tex14, Srpx2, Cdk11b, Bend6, Fxr2, Arl8a, Tmc8,
Cbx6, Mbnl2, Pvr, Gm26920, Vezt, Dennd2d, Zc2hc1c, Dnmt3l, Htr1b, Taf7, Gsta1, Dnaja1, Med16, Ankle1, Cops2, Pds5a, Kif17, Eif1ax, Trim30a, Mcts1, Arhgap23, Spsb1, Naa25, Supt3, Slc17a8,
Zfpm1, Prcc, Naa12, Ifrd1, Slc7a2, Ruvbl1, Map1b, Map2k4, Dnajc17, Psmd11, Tfpi, Tomm40l, Lrrc49, Zfp708, Atp5f1d, Aldh18a1, Commd9, Pakap, Mtrex, Nvl, Ptges3, Tcf4, Suv39h1, Cox8a, Pafah2,
Gm49342, Pdzd9, Asb15, Tcea1, Cep164, Tmem41b, Txnl1, Ufl1, Calr3, Cnot7, Cxcl5, Tfam, Tbcel, Rheb, Atosb, Pitpnm3, Plaa, Col5a1, Anapc1, Gcnt2, Ubxn8, Txlnb, Eeig1, Tpm3, Camk2b,
Mapk8ip3, Zswim8, Rps9, Fmn1, Mxd3, Cimap2, Hsp90ab1, Nprl3, Sdc4, Cd300lb, Trim16, Impact, Snapin, Nmrk2, G3bp1, Rhbdf2, B3gat3, Cbr3, Mindy2, Bola1, Ptchd4, Ss18l1, Hic1, Bptf, Agrp,
Cyp7b1, Ttbk2, Psmd14, Srxn1, Ccdc90b, Faf1, Usp19, Atg5, Ak1, Ndufa5, Ap1g1, Fam219a, Rhobtb1, Zmynd8, Cntd1, Dhx29, Dph3, Rpl14, Ctdp1, Ddx31, Rabggtb, Mpzl1, Loxl1, Sugp2, Tnrc6b,
Shroom2, Dnase1l1, BC049762, Dph7, Atp6v0a1, Scml4, Coq8b, Map4, S100a6, Tmt1a, Ghitm, Hephl1, Ccdc47, Smc3, Septin7, Syvn1, Ly96, Wipi2, Hars2, Hadh, Mical1, Il6, Gprc5a, Hdac7, Nufip2,
Slc20a1, Ice2, Rab9, Dok7, Sdha, Pbx4, Ttf1, Fam180a, Plscr3, Atxn7l2, Ier3, Ptrh2, Tprn, Ppih, Pou6f1, Rtkn, Poc5, Abcf3, Serpinb9, Cinp, Surf6, Eps8, Scmh1, Psmc1, Rbm5,
Npc1, Lztfl1, Trim11, Pcnx4, Tmsb4x, Serpinb9b, Rwdd1, Gstm1, Atp1b1, Chst15, Zfp426, Mrpl12, Ndel1, Ndufa10, Clpp, Paics, Eif4g1, Nfe2l1, Cd1d1, Tmbim6, Mdn1, Csnk1g3, Nav3, Nxpe3, Ubqln1,
Cenpu, Ogt, Zfp790, Mthfd2l, Ap5b1, Atg13, Ric8b, Sos2, Ggnbp1, Agrn, Sqstm1, Ftsj3, Pisd, Ino80, Ankk1, Fads2, Cpeb2, Psmb3, Fam32a, Sirt3, Pura, Bmpr2, Mboat7, Col7a1, Ppp1r12b,
Slc10a7, Ap1m1, Srp19, Cbx5, Atf1, Atp5pd, Dhx38, Dcakd, Zwint, Zscan21, Ppp3r1, Srpk2, Rhoa, Nsun3, Pold2, Rnd2, Ranbp2, Tef, Strbp, Nme1, Rai14, Fcgr3, Mgat2, Catsper2, Coasy,
Ppm1f, Eloc, Dclk1, Riok2, Megf8, Rnpc3, Bcl2l13, St7, Bak1, Irgm1, Ubqln2, Maml3, Tns1, Preb, Ncapd2, Fgd6, Chordc1, Shbg, Psmd12, Ddhd1, Mdc1, Sccpdh, Akr1b10, P2rx6, Ears2,
Rtl8b, Ahsa1, Tmem209, Ufc1, Rps6, Zfp566, Synj2, Plec, Trappc4, Gbe1, Gnat2, Snu13, Psmc4, Fam168a, Nsmce4a, Ttc41, Rpl27, Panx2, Cdc34, Abhd12, Zfp786, Tmem214, Srd5a3, Phgdh, Atp1a1,
Mt2, Rpl5, Zbtb37, Lars2, Herc2, Rabgef1, Dynll2, Rcc1l, Tpp2, Rps6ka2, Dnajb2, Mettl27, Wapl, Hspd1, Crat, Il2rb, Nectin2, Rex1bd, Ctsd, Rptor, Slc25a38, Znrf1, Cdc25a, Ywhag, Pla2g6,
Mrps18b, Sec14l1, Npcd, Stk40, Zfp287, Eif3b, Btn2a2, Srrm2, Prpf4, Mknk2, Zfp516, Psma4, Tsacc, Psen2, Lmod1, Aak1, Psmb9, Ptk2, Dap, Gm5113, Hmox1, Cops5, Septin9, Ndc80, Trim6,
Zfp568, Klc1, Cpsf1, Pih1d1, Stam2, Dnajb9, Surf1, Pafah1b1, Birc6, Pfn2, Ubfd1, Rad51c, Nacc2, Mtg2, Zfp524, Oser1, Rpgrip1l, Abcb7, Mcl1, Psap, Me1, Aldh16a1, Gosr1, Ap2b1, Grin2b,
Efemp2, Fbxo34, Ptpa, Zzef1, Dynlt4, Fh1, Lpin3, Ptpra, Usp27x, Tlcd2, Akt1s1, Mrpl32, Txnl4a, Capn10, Osgin1, Stx4a, Gsk3b, Ide, Ing4, Ncoa7, Drc8, Lsp1, Map3k4, Gm5475, Peds1,
Ubr3, Il15ra, Mettl21a, Chtop, Glrx, Il1rn, Inpp5e, Spata13, Pir, Crem, Trim12c, Kctd15, Nmt1, Psmd3, Creld1, Slc1a2, Luc7l, Nrip1, Lrrc74b, Noazfp, Fbxl19, Txnl4b, Trim2, Zwilch, Pdia3,
Midn, Tmem183a, Mad1l1, Nes, Procr, Rbm26, Dcaf10, Cox20, 9530068E07Rik, Prl6a1, Csf1, Egln2, Zfp638, Tsen34, Acad12, Hspe1, Dpf2, Cox14, Timm13, Oxsm, Rhog, Bbs5, Cyb5r3, Stx6, Pex12,
Mapk6, Tedc2, Zfp365, Rbm27, Edf1, Mocs1, Oxnad1, Ap4e1, Lrrc32, Csnk2a1, Mrps28, Dele1, Rtp4, Zfp407, Smg5, Atp8b2, Zc3h3, Ago3, Chchd5, Rad23b, Psmb6, Clca4b, Fancc, Trib1, Uchl1,
Ttc19, Ythdf2, Akr1b1, Clip1, Dpm3, Zfp60, Trmt1, Atosa, Sec16a, C1galt1c1, Brd2, Cdc26, Cspp1, 2310022A10Rik, Zbtb20, Txn1, Taf5, Zscan12, Creg1, Med24, Zfand2a, St6gal1, Clk4, Ptma, Bcat1,
AY074887, Ppp1r18, Slc43a2, Kmt2d, Atp13a4, Clcf1, Tgm2, Cep120, Txnrd1, Tbc1d22a, Guk1, Dnai1, Dnpep, Rusc1, Zfp1, Emc7, Mast2, Etfdh, Hsp90b1, Ece2, Ikbkg
